negative regulation of SCF-dependent proteasomal ubiquitin-dependent catabolic process
Mus musculus, Gene Ontology annotations

Any process that stops or decreases the rate, frequency or extent of SCF-dependent proteasomal ubiquitin-dependent protein catabolic process, the chemical reactions and pathways resulting in the breakdown of a protein or peptide by hydrolysis of its peptide bonds, initiated by the covalent attachment of ubiquitin, with ubiquitin-protein ligation catalyzed by an SCF (Skp1/Cul1/F-box protein) complex, and mediated by the proteasome.

Identifier: GO:0062026
Parent terms: is a negative regulation of proteasomal ubiquitin-dependent protein catabolic process; is a regulation of SCF-dependent proteasomal ubiquitin-dependent protein catabolic process
Regulates: negatively regulates SCF-dependent proteasomal ubiquitin-dependent protein catabolic process
Aspect: biological process
Evidence codes: IBA biological aspect of ancestor; IDA direct assay; IEA electronic annotation; ISO sequence orthology

Genes annotated directly (5):
- Fbxo32 (F-box protein 32): involved in, IEA; ISO
- Kat2a (K(lysine) acetyltransferase 2A): involved in, ISO
- Pabpn1l (poly(A)binding protein nuclear 1-like): acts upstream of or within, IDA (has input Btg4) PMID:32558204
- Styx (serine/threonine/tyrosine interaction protein): involved in, IBA; ISO
- Ttc36 (tetratricopeptide repeat domain 36): involved in, IEA; ISO
